Organism: Danio rerio
Source: ZFIN single-gene phenotypes, by affected structure or process
Aspect: biological process

Genes whose perturbation gives this phenotype (2):
- nr2e3 (nuclear receptor subfamily 2, group E, member 3): (disrupted) nr2e3<zf3130/zf3130> ZDB-PUB-190127-20
- stra6l (STRA6-like): (disrupted) stra6l<muz99/muz99>; ucd1Tg/+ ZDB-PUB-200506-1

Phenotype: photoreceptor cell maintenance
Any process preventing the degeneration of the photoreceptor, a specialized cell type that is sensitive to light.
Identifier: GO:0045494
Parent terms: is a multicellular organismal process; part of retina homeostasis
